Set: TBX3 human tf ARCHS4 coexpression
Species: Homo sapiens
Database: Enrichr library ARCHS4 TFs Coexp
Set type: genes whose expression correlates most with the named gene across public RNA-seq samples
Resource: http://amp.pharm.mssm.edu/archs4

Genes (299):
ABCC4, ABHD2, ABL1, AC090094.1, ACACA, ACP3, ACTN1, ADAM33, ADAM9, ADAMTS1, ADAMTS2, ADGRA2, AFAP1, AIDA, AKT1S1, AMOTL1, AMOTL2, ANKRD52, ANTXR1, AR, ARHGAP35, ARHGAP6, ARHGEF12, ARHGEF17, ATP2B4,
ATP8B1, ATRN, BCAM, BCAR1, BDKRB2, BLTP2, BMP1, BPNT2, C1orf116, C1R, CALD1, CALR, CALU, CANT1, CAPNS1, CAVIN1, CCND1, CD151, CD248, CDC42BPB, CEMIP, CERS2, CHRM2, CITED2, CKAP4,
CLIC4, CLMP, CLUH, CNOT12, COBLL1, COL12A1, COL16A1, COL18A1, COL1A1, COL1A2, COL4A2, COL5A1, COL6A1, COL6A2, COL6A3, COL7A1, COPG1, CPZ, CREB3L1, CREB3L2, CRIM1, CRTAP, CSRP1, CTNND1, CYBRD1,
CYTH3, DAG1, DDR2, DLC1, DLG5, DOCK1, DPP4, ECE1, EFEMP2, EHD2, EIF4G1, EMILIN1, EPAS1, EPS8L2, ERGIC1, EVC, EXT1, EXT2, FARP1, FAT1, FBLN2, FBLN5, FBN1, FERMT2, FGFRL1,
FKBP10, FLNB, FN1, FOLH1, FOXA1, FOXE1, FOXF1, FRMD6, FSTL1, GALNT2, GANAB, GAS6, GBF1, GCN1, GNA11, GNG12, GREM1, GRHL2, GTF3C1, H6PD, HDLBP, HEG1, HOXA11, HOXA13, HOXB13,
HSP90B1, ID1, IGFBP4, IGFBP5, IL1R1, IL6ST, INPPL1, IRS1, ITGA5, ITGB1, JCAD, KANK2, KDELR2, KIF1C, KIRREL1, KLK2, KLK4, LAMA4, LAMB1, LAMB2, LIMA1, LMAN1, LMNA, LMO7, LOX,
LOXL1, LOXL2, LRP1, LRP5, LTBP1, LTBP2, LZTS2, MAOA, MAP4, MARVELD1, MCCC2, MCFD2, MGAT4B, MKX, MLEC, MME, MMP14, MMP2, MRC2, MRGPRF, MXRA5, MXRA8, MYH9, MYL9, MYLK,
MYO1C, MYOF, NBL1, NDST1, NETO1, NFAT5, NFE2L1, NFIC, NFIX, NIBAN2, NID1, NID2, NKX3-1, NOMO1, NOMO2, NRP1, NT5E, NUMA1, OSMR, OSR2, OXTR, P3H3, P4HB, PAMR1, PARVA,
PCDHGB5, PCNX3, PCOLCE, PDGFRA, PDGFRB, PDIA4, PIP5K1A, PLCB3, PLOD1, PLPP1, PLXNB2, POFUT1, POFUT2, PRAC1, PRRX1, PTK7, PTPRK, PTPRM, PXDC1, PXDN, RAB11FIP5, RAD23B, RAI1, RCN3, RECK,
RHBDF1, RP11-810K23.10, RRBP1, SCARB2, SCARF2, SCYL1, SDF4, SEC16A, SEC23A, SEC61A1, SELENON, SERINC2, SERPINH1, SETD7, SH3BP4, SH3D19, SH3PXD2A, SHC1, SHROOM3, SLC12A4, SLC22A3, SLC38A2, SLC39A14, SLC39A7, SLC45A3,
SLC4A2, SMAD6, SMTN, SNAI2, SND1, SNX33, SORD, SPATA20, SPON2, STC2, STEAP1, STEAP2, SUPT6H, SURF4, SVEP1, SYDE1, TANC1, TAOK2, TBX5, TEAD1, TEAD3, THBS1, THBS2, THSD4, TIMP2,
TJP1, TM9SF3, TMEM214, TMPRSS2, TNS2, TPM4, TRAM2, TRGV9, TRIO, TRNP1, TSPAN9, TWIST2, TWSG1, UBE3C, UNC5B, USP53, USP54, VASN, VEGFC, WNT2, WNT5A, YAP1, ZC3H7B, ZNF664
